# KHDRBS1 (KH RNA binding domain containing, signal transduction associated 1)

Organism: Homo sapiens
Source: TFLink, small- and large-scale evidence

Targets (3):
LEP, IGF2, AR
